Organism: Homo sapiens
Source: Alliance of Genome Resources disease annotations
Evidence codes: IAGP association of genotype and phenotype

Associated genes (1):
- KRT74 (keratin 74): implicated, IAGP

Disease: hypotrichosis 3
A hypotrichosis that has material basis in a autosomal dominant mutation of the KRT74 gene on chromosome 12q13.13.
Identifier: DOID:0110700
Synonyms: HTSS2; HYPOTRICHOSIS SIMPLEX OF THE SCALP 2; HYPT3
Parent terms: is a autosomal dominant disease; is a hypotrichosis
